Organism: Homo sapiens
Source: ChEA3 tissue library, pancreas
Content: genes co-expressed with the factor in samples of this tissue

Co-expressed genes (300):
FAXC, ZNF253, ZNF626, ZNF85, SENP8, RMND1, LYRM1, SRSF12, GGPS1, TMSB15B, ZNF826P, PRXL2A, RTCA, RP11-722G7.1, BTF3L4, NSL1, ZNF583, ARL3, ZFP82, KBTBD3, MPC2, CSTF3, ARMH4, RGN, ZNF682,
PDZK1, TCEAL5, MTMR9, MAP1LC3C, ELP4, ZKSCAN7, PIGBOS1, NSG1, PUS3, FGF9, THYN1, STXBP6, GSTA4, C11orf58, MINPP1, GATC, RNLS, DPH3, ZNF20, DERL2, RAB33A, MBIP, ACTR10, AC129778.2, GTPBP8,
THAP2, GHR, RBM7, CNPY4, SVBP, RPL21, PIERCE2, RP11-385J1.3, MRPS14, EBAG9, VSNL1, MRLN, RIIAD1, FAM227B, ATF1, RP11-460G11.2, ETFRF1, NUDT7, LCMT1, TIMM10B, ESRRG, OARD1, RWDD2A, COQ7, IDNK,
ACOT13, TATDN3, COX7A2L, NAP1L6P, RPL23AP87, ZNF677, CNBD2, ERP29, ZNF660, TMPRSS12, SLC25A51, BORCS5, VAMP4, UQCC6, SPATA7, CCDC158, PDCL, RP11-33B1.1, RGS17, CENPS, SLIRP-OT1, ZNF684, RNF8, MEAF6, RPL36A-HNRNPH2,
LRRC49, C11orf71, SNX4, SLC25A33, RP11-701H24.9, SREK1IP1, MOCS2, HSBP1, VPS33A, KCTD6, MED4, RP11-691N7.6, AMZ2P1, DNAJC24, SCP2, C17orf75, ACADM, RNF34, ZNF90, RTRAF, RAB4A, SPRYD7, RPAIN, ZNF669, GNG10,
RSPH9, BBIP1, SCGB2A1, TSPAN2, MGST3, ELOCP33, TMEM126B, NKIRAS1, CCDC126, MTHFS, RP11-208P4.1, NACA4P, RNASEK-C17orf49, NR1I3, LRRC23, C1orf52, ZNF22, HDIP1, TBPL1, MTCO3P21, SLC25A53, CIBAR1, TAT, RP11-87C12.2, CAMTA1,
COMMD6, NDUFAF1, SDHC, COQ10A, SAT2, ABHD17B, LZIC, THAP1, RP11-244H3.4, LIPT1, STKLD1, TMEM220, MYL10, ST13, BLOC1S2, RAB3A, GAS2, SLC35B3, NTPCR, FSD2, GLOD4, AL928654.7, BRK1, ATP5MG, CTD-2287O16.1,
COX16, SETMAR, RXYLT1, CEP15, UBE2N, ETFBKMT, UBE2W, SNX16, ZNF738, PSTK, SDHAF2, CFAP68, TMEM128, LAMTOR3, NDUFC2-KCTD14, RP11-804M7.1, ERH, LRRC75A, CNTD1, RPL17-C18orf32, TRAPPC3, ADAM3A, RNF146, RPL32P29, SERPINI1,
DCTN6, PHYH, RPS6KA6, ZNF226, RAMAC, AUH, ARL5A, MLIP, CMB9-22P13.1, DPH5, RPL11, IFTAP, BMPR1B, ZFP2, BNIP3P28, CRH, BEND5, SERF1A, LRRC28, NUP42, OR13I1P, PIGF, MAP2K6, PTPMT1, ZFAND6,
SARNP, TCEAL8, LRRD1, PCDH11Y, CNEP1R1, KIAA1958, RP11-597G23.1, COX18, BORCS7, ZNF277, CISD1, ELAVL4, MYL6B, MTFMT, UBE2V2, SAP18, TMEM68, ZNF415, ZNF260, DEMA1, RP11-294O2.1, SPRTN, WBP4, TRIT1, YBEY,
FAM161B, PTS, AGA, FEZ1, MTERF2, FTOP1, FDX1, TIMM22, CCDC152, PIPOX, RPL31P59, GSKIP, C7orf25, CASP6, AQP11, BEX5, PPP1R8, RIT2, NSMCE3, VPS29, RAP1A, DOCK8-AS1, MRPS33, TMEM218, SPA17,
FGF12, PIGP, SDHAF4, TMEM183A, ATG10, ZNF790, C15orf61, ANAPC16, TTC5, UPRT, ZNF709, ZCWPW2, LYRM9, COQ5, LRRC69, RNASE4, ACYP2, TCEAL1, SNAPC5, RP11-864N7.2, MED28, CCDC28B, NDN, RP11-2I17.1, TRIM13

Transcription factor: ZNF681 (zinc finger protein 681)
